Disease: developmental and epileptic encephalopathy 89
Species: Rattus norvegicus
Database: Rat Genome Database disease ontology annotations
Description: A developmental and epileptic encephalopathy characterized by onset in the first days or months of life of seizures, profound global developmental delay with impaired intellectual development, absent speech, axial hypotonia, and spastic quadriparesis that has material basis in homozygous or compound heterozygous mutation in the GAD1 gene on chromosome 2q31.1.
Identifier: DOID:0112223
Synonyms: DEE89; early infantile epileptic encephalopathy 89
Parent terms: is a early infantile epileptic encephalopathy; is a autosomal recessive disease; is a developmental and epileptic encephalopathy
Evidence codes: ISO sequence orthology

Genes annotated directly (1):
- Gad1 (glutamate decarboxylase 1): ISO from OMIM; ISO from ClinVar PMID:25741868
